decreased circulating adrenocorticotropin level
Mus musculus, Mouse Genome Informatics, Mammalian Phenotype annotations of single-gene genotypes

decreased concentration in the blood of the pituitary hormone that stimulates the secretion of adrenal cortical steroids and induces growth of the adrenal cortex

Identifier: MP:0002664
Synonyms: reduced circulating adrenocorticotropin level
Parent terms: is a decreased circulating pituitary hormone level; is a decreased adrenocorticotropin level

Genes whose perturbation gives this phenotype (11):
- Avpr1b (arginine vasopressin receptor 1B): Avpr1b<tm1Gzt>/Avpr1b<tm1Gzt> PMID:14722621
- Cpe (carboxypeptidase E): Cpe<fat>/Cpe<fat> PMID:9144234
- Ddx20 (DEAD box helicase 20): Ddx20<tm1Yosa>/Ddx20<+> PMID:18258677
- Lif (leukemia inhibitory factor): Lif<tm1Stw>/Lif<tm1Stw> PMID:8770940
- Nr3c1 (nuclear receptor subfamily 3, group C, member 1): Nr3c1<tm1Dage>/Nr3c1<tm1Dage> PMID:19017639; Nr3c1<tm1Dage>/Nr3c1<+> PMID:19017639
- Ntrk2 (neurotrophic tyrosine kinase, receptor, type 2): Ntrk2<tm1Rohr>/Ntrk2<+> PMID:22232675
- Pde8b (phosphodiesterase 8B): Pde8b<tm1Dgen>/Pde8b<tm1Dgen> PMID:21187369
- Pomc (pro-opiomelanocortin-alpha): Pomc<tm2Ute>/Pomc<tm2Ute> PMID:10470087; Pomc<tm1Low>/Pomc<tm1Low> PMID:12458044; Pomc<tm1Low>/Pomc<tm1Low> PMID:17095588
- Ptger1 (prostaglandin E receptor 1 (subtype EP1)): Ptger1<tm1Sna>/Ptger1<tm1Sna> PMID:12642666
- Ptger3 (prostaglandin E receptor 3 (subtype EP3)): Ptger3<tm1Sna>/Ptger3<tm1Sna> PMID:12642666
- Tbx19 (T-box 19): Tbx19<tm1Jdr>/Tbx19<tm1Jdr> PMID:12651892
